GTEx eQTL 2025
Organism: Homo sapiens
Source: Harmonizome
Significance values for all gene-SNP pairs testing likelihood that SNP affects gene expression

TRIM27 (chr6_28924062_G_A_b38; SNP on Chromosome 6 (Genotype Tissue Expression, rs3131102))
MICA (chr6_31412154_G_A_b38; SNP on Chromosome 6 (Genotype Tissue Expression, rs1063635))
PCSK2 (chr20_17344359_A_AT_b38; SNP on Chromosome 20 (Genotype Tissue Expression))
ABHD10 (chr3_111972277_C_G_b38; SNP on Chromosome 3 (Genotype Tissue Expression, rs13065025))
STEAP1, CFAP69 (chr7_90187387_A_G_b38; SNP on Chromosome 7 (Genotype Tissue Expression, rs11563564))
SH2D4B (chr10_80584699_T_C_b38; SNP on Chromosome 10 (Genotype Tissue Expression, rs6586088))
ANXA5 (chr4_121675385_A_G_b38; SNP on Chromosome 4 (Genotype Tissue Expression, rs35635288))
BSPRY (chr9_113350183_A_C_b38; SNP on Chromosome 9 (Genotype Tissue Expression, rs912247))
SERPINB3 (chr18_63706631_G_A_b38; SNP on Chromosome 18 (Genotype Tissue Expression, rs1403301))
TRIM27 (chr6_28886492_A_G_b38; SNP on Chromosome 6 (Genotype Tissue Expression, rs2032500))
PCSK4 (chr19_1490704_G_A_b38; SNP on Chromosome 19 (Genotype Tissue Expression, rs791470))
SYT6 (chr1_114116705_C_T_b38; SNP on Chromosome 1 (Genotype Tissue Expression, rs552581))
POU5F1 (chr6_31182262_C_T_b38; SNP on Chromosome 6 (Genotype Tissue Expression, rs56178408))
TAX1BP3 (chr17_3672166_T_A_b38; SNP on Chromosome 17 (Genotype Tissue Expression, rs7217549))
RAD51 (chr15_40695527_C_T_b38; SNP on Chromosome 15 (Genotype Tissue Expression, rs3092981))
SCAPER (chr15_76881216_C_T_b38; SNP on Chromosome 15 (Genotype Tissue Expression, rs2404600))
BTN3A2 (chr6_26369321_C_T_b38; SNP on Chromosome 6 (Genotype Tissue Expression, rs9379859))
ZNF496 (chr1_247320723_C_A_b38; SNP on Chromosome 1 (Genotype Tissue Expression, rs4925533))
ZDHHC22 (chr14_77142976_A_G_b38; SNP on Chromosome 14 (Genotype Tissue Expression, rs754119))
RAD21L1 (chr20_1226073_C_CGACCCGGACCCGA_b38; SNP on Chromosome 20 (Genotype Tissue Expression, rs112121489))
BACE2 (chr21_41148207_T_C_b38; SNP on Chromosome 21 (Genotype Tissue Expression, rs9980363))
SLC35E2B (chr1_1669613_G_A_b38; SNP on Chromosome 1 (Genotype Tissue Expression, rs72634826))
TTC9 (chr14_70641225_C_T_b38; SNP on Chromosome 14 (Genotype Tissue Expression, rs1572678))
POLR2D (chr2_127857756_C_G_b38; SNP on Chromosome 2 (Genotype Tissue Expression, rs13032850))
SPDL1 (chr5_169584870_T_C_b38; SNP on Chromosome 5 (Genotype Tissue Expression, rs111615255))
DOCK10 (chr2_224883372_GAATA_G_b38; SNP on Chromosome 2 (Genotype Tissue Expression, rs56729350))
ZNF354A (chr5_178730114_T_C_b38; SNP on Chromosome 5 (Genotype Tissue Expression, rs62392852))
ALG8 (chr11_78100474_C_G_b38; SNP on Chromosome 11 (Genotype Tissue Expression, rs1271848))
PLD5 (chr1_242449982_C_T_b38; SNP on Chromosome 1 (Genotype Tissue Expression, rs2654870))
DHX35, SACK1D (chr20_39034192_CT_C_b38; SNP on Chromosome 20 (Genotype Tissue Expression))
